Organism: Homo sapiens
Source: Harmonizome dataset PFOCR Pathway Figure Associations 2023
Set type: pathway

Genes (19):
MMP12, MMP2, MPO, AGER, CASP3, CASP9, MAPT, EGFR, SELL, CXCL2, IKBKB, MMP13, FGF2, PPARD, ELN, CDC42, MMP9, HCK, CXCL6

Gene set: PMC3026990__F5
Signaling networks associated with PPARD and inflammatory and invasive gene expression (Pathway Figure Optical Character Recognition, )
Study: PMC3026990
Link: https://pfocr.wikipathways.org/figures/PMC3026990__F5.html
